Organism: Homo sapiens
Source: Gene Ontology annotations
Aspect: biological process
Evidence codes: IDA direct assay; IEA electronic annotation; ISS sequence or structural similarity

Genes annotated directly (2):
- PLCB1 (phospholipase C beta 1): involved in, ISS; IEA
- MIR146A (microRNA 146a): acts upstream of, IDA PMID:31926946

GO term: negative regulation of monocyte extravasation
Any process that stops, prevents or reduces the frequency, rate or extent of monocyte extravasation.
Identifier: GO:2000438
Parent terms: is a negative regulation of cellular extravasation; is a negative regulation of mononuclear cell migration; is a regulation of monocyte extravasation
Regulates: negatively regulates monocyte extravasation
